# Porokeratosis 3, Multiple Types

Organism: Homo sapiens
Source: Rat Genome Database disease ontology annotations
Evidence codes: EXP inferred from experiment; IAGP association of genotype and phenotype

Porokeratosis is a rare skin disorder characterized by one or more annular plaques with a surrounding raised horny border that spreads centrifugally. Variants of porokeratosis have been described that differ in morphologic shapes, distribution, and clinical course. However, several families with expression of more than one variant of porokeratosis among members, and individuals expressing more than one variant, have been reported, suggesting that the distinctions among these variants may be artificial. Multiple types of porokeratosis (POROK3) are caused by heterozygous mutation in the MVK gene on chromosome 12q24. (OMIM)

Genes annotated directly (1):
- MVK (mevalonate kinase): EXP from CTD PMID:22983302; IAGP from OMIM; IAGP from ClinVar PMID:10369261; 19 more

Identifier: DOID:9000408
Synonyms: disseminated superficial actinic porokeratosis 1; DSAP1; POROK3
Parent terms: is a porokeratosis
